Gene set: NIHOVCAR3 (part 1 of 2)
Species: Homo sapiens
Database: Harmonizome dataset CCLE Cell Line Gene CNV Profiles
Description: Human caucasian ovary adenocarcinoma cell line; established from a 60 years old caucasian female. (BRENDA Tissue and Enzyme Source Ontology, BTO_0000812)
Set type: cell line
Association: gene-cell line associations by copy number variation of gene across cell lines
Measurement: copy number variation by microarray

High copy number (1610):
ITGA7, MIR1323, CDC42EP5, MIR523, MIR522, MIR525, BLOC1S1, CTSE, VSTM1, ZNF331, NFKB2, MIR516B2, MIR516B1, MYADM, OSCAR, MIR518A2, LAIR1, MIR372, MIR373, DPRX, HNRNPA1P10, CUEDC2, PSD, MIR520C, MIR520A,
MBOAT7, C10orf95-AS1, MIR521-1, MIR521-2, TTYH1, MIR519D, TSEN34, MIR518A1, C10orf95, MIR371B, MIR371A, MIR519A1, MIR519A2, NLRP12, CACNG8, CACNG6, CACNG7, BLOC1S1-RDH5, MIR526A2, MIR526A1, MIR524, MIR527, DGKK, MIR520H, MIR520F,
MIR520E, LOC284379, FBXL15, TMC4, MIR516A2, MIR516A1, MIR517A, MIR517B, MIR517C, NDUFA3, LILRB5, LILRB3, LILRB2, MIR520B, CCNB3, MIR146B, MIR518C, MIR518B, MIR518E, MIR518D, MIR518F, MIR498, MIR526B, MIR1283-1, MIR1283-2,
PRPF31, LILRA6, LILRA4, LILRA5, LILRA3, AKAP4, GSPT2, TFPT, MIR519E, MIR519B, MIR519C, PRKCG, MIR515-1, MIR515-2, MIR520G, MIR520D, CNOT3, LENG1, LENG9, LENG8, TARM1, MIR4752, RPS9, MIR935, MIR512-2,
MIR512-1, SLF2, KAZALD1, TWNK, MRPL43, SFXN3, MIR608, PDZD7, LZTS2, SEMA4G, LBX1-AS1, LBX1, TLX1NB, TLX1, UMPS, NUDT10, NUDT11, DTX3L, KPNA1, PARP15, WDR5B, PARP9, FAM162A, PAX2, EPHA2,
MIR711, TMEM89, SLC26A6, COL7A1, MIR4793, CELSR3, UQCRC1, UCN2, PFKFB4, NCKIPSD, IP6K2, ADAMTS14, PARP14, HSPBAP1, SLC49A4, LOC100129550, SEMA5B, PRKAR2A, KALRN, BLVRB, SERTAD1, SERTAD3, HIPK4, PRX, PLD3,
MIX23, CSTA, IKBKE, SHISA5, SLCO2A1, RYK, AMOTL2, MIR4788, MYLK-AS1, HACD2, ADCY5, MYLK, CCDC14, ROPN1, PDIA5, MIR5002, SEC22A, SLC35G1, TMEM51-AS1, AS3MT, CYP17A1, CNNM2, BORCS7-ASMT, BORCS7, ACTR1A,
SLC68A1, SLC12A8, ZNF148, HEG1, MUC13, MIR5092, ACER3, MYO7A, LRRC32, TSKU, GUCY2EP, GDPD4, CAPN5, OMP, B3GNT6, CLCNKA, HSPB7, CLCNKB, FAM131C, SPEN, SRARP, ZBTB17, KLHL21, DNAJC11, ZBTB48,
THAP3, PHF13, HES2, ESPN, MIR4252, TNFRSF25, TAS1R1, PLEKHG5, NOL9, RHEX, SLC7A3, GAGE12C, MIR502, GAGE1, GAGE5, GAGE4, GAGE6, GAGE13, GAGE8, CCDC22, PAGE4, PAGE1, MIR188, SPANXN5, FAAH2,
ZXDB, ZXDA, MIR501, FOXP3, PPP1R3F, MIR532, GAGE7, XAGE5, XAGE3, MIR362, CLCN5, USP27X-DT, MAGED1, GAGE12H, GAGE12I, GAGE12J, GAGE12B, GAGE12D, GAGE12E, GAGE12F, GAGE12G, USP27X, GAGE2D, GAGE2E, GAGE2A,
GAGE2B, GAGE2C, MIR500A, MIR500B, MIR660, GPR153, HES3, RPL22, ACOT7, RNF207, ICMT, CHD5, KCNAB2, C19orf47, MIR641, ZNF546, PSMC4, MIR4530, ZFP36, GMFG, LRFN1, MED29, IFNL1, PAF1, SUPT5H,
DLL3, TIMM50, AKT2, PLEKHG2, ZNF780A, RPS16, CCNP, TTC9B, LGALS14, ZNF780B, FBL, SAMD4B, LGALS16, LGALS17A, CLC, EID2B, LOC100129935, EID2, SELENOV, LGALS13, LEUTX, DYRK1B, MAP3K10, LOC284412, POP4,
C19orf12, SERPINH1, GDPD5, ABHD10, TMPRSS7, GCSAM, TAGLN3, MIR567, C3orf52, PLCXD2, PHLDB2, CD96, ZBED2, NECTIN3, NECTIN3-AS1, CIP2A, IGFALS, SPSB3, NUBP2, EME2, MRPS34, NME3, MAPK8IP3, MIR198, LRRC58,
FSTL1, GPR156, NR1I2, IGSF11-AS1, GSK3B, UPK1B, B4GALT4, TEX55, SIDT1, CFAP44, MIR4446, SPICE1, CFAP44-AS1, RMP64, GTPBP8, SYP, PLP2, PRICKLE3, MAGIX, AJAP1, POLQ, RABL3, NDUFB4, HGD, GTF2E1,
SLC9C1, BTLA, CD200R1L, CD200R1, STX8, CD86, CASR, SLC35A5, ATG3, CCDC80, NUP210P1, C3orf22, TXNRD3, CHST13, KLF15, UROC1, ZXDC, CFAP100, ALDH1L1-AS1, ALDH1L1-AS2, ALDH1L1, SLC41A3, VSTM2B, ALG1L1P, FAM86JP,
LOC284395, FCGBP, ZNF781, ZFP30, ZNF607, ZNF571, ZNF573, ZNF875, WDR87, LOC644554, ZNF527, LOC100631378, RSF1, INTS4, AAMDC, CLNS1A, ZNF540, ZNF571-AS1, ZNF793, ITGB5, LGALS7B, LGALS4, CAPN12, LGALS7, LINC00635,
PAK1, GAB2, USP35, THRSP, ALG8, NDUFC2-KCTD14, NDUFC2, KCTD14, KCTD21, PLEKHF1, VAMP3, UTS2, PER3, CT45A1, MAGEH1, MIR4536-1, SSX7, SSX8P, USP51, FOXR2, RRAGB, NBDY, BEX4, BMP15, CFAP91,
COX17, POPDC2, PLA1A, ARHGAP31, CD80, TMEM39A, TIMMDC1, POGLUT1, ADPRH, TSPYL2, GPR173, RIBC1, MIRLET7F2, MIR98, HSD17B10, KDM5C, TNFRSF9, HUWE1, SMC1A, PARK7, ERRFI1, LOC284661, LOC283214, MIR4632, ROPN1B,
SNORD15B, SNORD15A, KLHL35, RPS3, MOGAT2, MAP6, MYH15, HHLA2, WDR11-DT, UVRAG, WNT11, EMSY, TRAT1, RETNLB, DZIP3, SNORA64, SNHG9, SNORA10, SNORA78, RPS2, ZNF598, GFER, NHERF2, MSRB1, NPW,
SYNGR3, RPL3L, NTHL1, NDUFB10, TBL3, NOXO1, RNF151, HS3ST6, TSC2, HAGH, FAHD1, MEIOB, LINC00254, MIR4796, MIR4417, NAA50, HCLS1, USF3, BOC, NTN1, STXBP5L, MIR5704, SMIM1, FBXW12, CD200,
GFOD3P, CCDC27, LINC01134, FAM86HP, LRRC47, DFFB, C1orf174, CEP104, THAP12, TREX1, CCDC51, PLXNB1, TMA7, ATRIP, ILDR1, TRIM8, ARL3, SLC15A2, EAF2, SUFU, FAM238C, PLXNA1, CHCHD6, LINC00636, ALG1L2,
SIPA1L3, MIR548I1, PPP1R14A, SPINT2, DPF1, KCNK6, YIF1B, C19orf33, CATSPERG, PSMD8, TSLIG3C, SPRED3, RASGRP4, GGN, ANXA2, SEC61A1, RAB7A, RHO, CFAP92, H1-8, LOC653712, ACAD9, GP9, ABTB1, PODXL2,
MCM2, TPRA1, EFCAB12, EFCC1, RAB43, MBD4, SNORA7B, EEFSEC, CNBP, H1-10-AS1, HMCES, COPG1, H1-10, RPL32P3, IFT122, TRH, TMCC1-DT, ICE2, MGLL, ZNF569, ZNF570, MILR1, MIR5047, DDX5, MIR3064,
POLG2, HNRNPL, ECH1, RINL, SIRT2, EIF3K, MAP4K1, RYR1, ACTN4, PRDM2, KIAA2013, PLOD1, MIIP, MFN2, GJB3, GJA4, GJB5, GJB4, TNFRSF8, URI1, PAGE5, WNK3, PAGE3, KLF8, VCF2,
FAM120C, MTRNR2L10, UQCRBP1, BEX2, BEX3, TCEAL9, RAB40A, TCEAL3, TCEAL1, TCEAL7, TCEAL5, TCEAL4, TCEAL8, MORF4L2-AS1, MORF4L2, ISY1, ISY1-RAB43, FBXO40, MIR4689, IQSEC2, PIK3R5, UBQLN2, DRAXIN, MAD2L2, FBXO2,
FBXO6, AGTRAP, MTHFR, DISP3, AQP11, RNU6-48P, CFAP107, DHRS3, AADACL4, TNFRSF1B, AADACL3, PRAMEF12, FGF7P3, DNAJB8-AS1, DNAJB8, LOC90246, GATA2, RPN1, LINC01565, KAZN, DPPA4, LINC01205, PAK4, IFNL2, FBXO27,
SYCN, NCCRP1, ACP7, IFNL3, GUCA1C, CCDC191, QTRT2, ZNF80, DRD3, NPHP3-AS1, UBA5, NPHP3, ZDHHC23, BFSP2, TF, CDV3, TOPBP1, ACKR4, SRPRB, PRAMEF11, ARGFX, ATP6V1A, MIR34A, GRAMD1C, CACNA1F,
ACAD11, NPHP3-ACAD11, DGAT2, WRAP73, TPRG1L, ASTE1, PIK3R4, COL6A6, NUDT16, LOC339874, NUDT16L2P, NEK11, LINC01346, TP73, FHAD1, WBP1L, SFXN2, GOLGB1, IQCB1, COL6A5, ATP2C1, CAMTA1, IFT57, CD47, MRPL3,
SNORA58, PLXND1, OSBPL11, SNX4, RUVBL1, TMCC1, DNAJC13, KBTBD12, NFKBIB, CCER2, FBXO17, MRPS12, SARS2, PDPN, CEP95, NPPA, NPPA-AS1, NPPB, CLCN6, ZMYM1, TMEM35B, LOC653160, ZMYM6, SPIN2A, DLGAP3,
SMIM12, SPIN2B, ALAS2, PAGE2B, SPIN3, PFKFB1, SNORA11, ITIH6, MAGED2, APEX2, TRO, SHROOM4, PHF8, ACP3, DFFA, CORT, CENPS-CORT, CENPS, ANGPTL7, MTOR-AS1, UBIAD1, LOC400736, FBXO44, VPS13D, TEX2,
PECAM1, PRAMEF1, TIGIT, MIR568, DPPA2, C3orf85, LINC00488, WDR11, STAG1, RAB6B, C3orf36, GPR157, SLC45A1, GAP43, SLC25A20, ATXN7, LINC00994, PRICKLE2-AS1, PSMD6-AS2, C3orf49, THOC7, PRICKLE2-AS2, PRICKLE2-AS3, MIR551A, TMEM201,
PSMD6, SNTN, SLC2A5, SLC2A7, CA6, IL20RB, SLC35G2, NCK1, PCCB, MIR3134, SMCO2, SMURF2, NMNAT1, LRRC38, TSR2, GNL3L, PAGE2, FGD1, UQCRHL, KAT6B, SLC25A34, SAMD8, AGMAT, CTRC, DUSP29,
DUSP13B, FBLIM1, CASP9, DNAJC16, CELA2B, CELA2A, TMEM82, EFHD2, CEP63, KY, ANAPC13, PRAMEF16, MTOR, SRM, EXOSC10, RBP7, TARDBP, MASP2, RRAS2, CIROZ, PEX14, ADK, ZNF383, ZNF585B, ZNF585A,
CCNE1, ZBTB20-AS1, RELT, P2RY2, P2RY6, A4GNT, FAM168A, NME9, DBR1, ARMC8, MSL2, PRICKLE2, LZIC, SOX14, SYNPR, SYNPR-AS1, SPON1, CLDN18, CYP2U1, LEF1-AS1, HADH, TMEM51, PRR23B, PRR23C, FOXL2NB,
FOXL2, PRR23A, CTNNBIP1, ASAH1, PRAMEF17, TUSC3, ELK4, SLC45A3, NUCKS1, SLC41A1, RAB29, PM20D1, SLC26A9, LOC284581, RUMY1, AVPR1B, LINC00578, TBL1XR1, BMAL1, BTBD10, MIR4251, PRDM16-DT, ACTRT2, PISRT1, BPESC1,
UBE4B, DDI2, PIK3CD-AS1, PRAMEF14, ARHGEF16, MEGF6, PRAMEF15, PRAMEF9, LEF1, CASZ1, PGD, FAR1, EPHB1, NMNAT3, RBP1, RBP2, SLC25A36, H6PD, DZIP1L, MAFG, SIRT7, PYCR1, MAFG-AS1, PCYT2, NPB,
PCM1, MYADML2, ASPSCR1, NOTUM, STRA13, PXYLP1, MRAS, RFNG, TRERNA1, SPSB1, OSTC, ETNPPL, RPL34, COL25A1, SPATA2, RNF114, LINC01091, CLSTN1, SPRY1, PRAMEF19, LOC391003, PIK3CD, TRIM42, SLC9A8, PRDM16,
ENO1-AS1, ENO1, MRPS22, COPB2, PTGIS, PPP2R3A, SPSB4, FASN, ARHGEF17, IGSF11, P4HB, PPP1R27, GCGR, MCRIP1, ALYREF, ARHGDIA, DCXR, RAC3, LRRC45, MORC1, ANAPC11, LOC100129534, FGL1, MIR383, NPHP4,
GPS1, DUS1L, SLC25A10, MRPL12, RNF7, ARL16, GRK7, FAIM, CEP70, ATP1B3, HGS, MANSC1, LOH12CR2, GABRD, RPL34-DT, SRGAP2, ESYT3, DIPK2A, COL6A4P2, XRN1, MIR4744, SMAD7, DYM, CTIF, KLHL14,
FCHSD2, KCNB1, KLHL17, PLEKHN1, HES4, PERM1, ISG15, UTS2R, TEX19, CD7, SECTM1, MSI2, SLC5A4, RFPL2, FNDC10, MIB2, HES5, PRXL2B, PLCH2, LOC115110, TNFRSF14, PANK4, MMEL1, SSU72, PRAMEF20,
RASA2, MORN1, SOCS3, RER1, PEX10, SKI, FAAP20, LOC100130417, AP1B1P1, MSR1, NOC2L, B4GALT5, SLC5A1, TMEM52, CALML6, PIK3CB, SNAI1, HNRNPCL2, ZBTB38, PAQR9, LOC100507389, LOC100289361, CHST2, U2SURP, MTUS1,
TRPC1, SLC7A2, VPS37A, SLC9A9-AS1, TTC34, SYNGR2, TK1, AFMID, IL40, BIRC5, TMEM235, TMC6, TMC8, MTMR7, ATAD3A, TMEM240, TNRC6C, PDGFRL, CFAP74, PITX3, ELOVL3, SLC35E2B, GK5, MMP23B, PGS1,
GPD1L, PLS1, PRKCZ, SAMD11, NADK, LINC00958, RASSF10, TFDP2, MICU3, TIAL1, CNOT7, ZDHHC2, BAG3, RGS10, SPEN-AS1, FGF20, LOC148413, MRPL20, CCNL2, AURKAIP1, MXRA8, VWA1, ANKRD65, TMEM278, ATAD3C,
ATAD3B, OGFOD3, LOC100288069, CLSTN2, BCAS1, ELMOD3, CAPG, SH2D6, VAMP8, CMTM6, CMTM8, DYNC1LI1, CMTM7, DNAH17, ATR, TEAD1, AGBL2, FNBP4, MIR548AQ, PCOLCE2, MIR4325, BMP7, INPP5F, RETSAT, TIMP2,
CEP295NL, GBF1, AGRN, CPTP, TAS1R3, DVL1, INTS11, PUSL1, ACAP3, ZIC4, ZIC1, KCNV2, RNF223, SPO11, MTRNR2L3, AFG2A, CCDC178, PLOD2, LOC284950, ATOH8, PLSCR2, PLSCR5, PLSCR4, GNLY, SFTPB,
VAMP5, MAT2A, LOC100630918, GGCX, TMEM150A, C2orf68, RNF181, USP39, OR4B1, OR4X1, OR4X2, UBALD2, MMP23A, FAM41C, PLSCR1, CCDC57, QRICH2, NUP160, BORCS5, LINC00115, SPHK1, PRAMEF10, PRAMEF4, RAE1, USP36,
MIR636, METTL23, SRSF2, C1orf159, SCNN1D, P2RY13, VLDLR, VLDLR-AS1, ZACN, EXOC7, PUM3, CSNK1D, RNF157-AS1, SLC16A3, PRPSAP1, LINC01342, MIR429, MIR200A, MIR200B, LINC01128, FOXJ1, AANAT, SIAH2, GNB1, CPA3,
AGTR1, CPB1, RNF157, MFSD11, ZNF287, TMEM14EP, PLEKHM2, LINC02877, JMJD6, GPR87, ST6GALNAC1, PSD4, SNORD1A, SNORD1B, ST6GALNAC2, GPR171, P2RY14, P2RY12, SLC25A33, IGSF10, MIR5186, GALR2, UBE2O, WWTR1-AS1, TNFRSF18,
TTLL10, B3GALT6, SDF4, TNFRSF4, ERICH6, MBNL1-AS1, PRCD, CYGB, SNORD1C, SNHG16, AK3, CDC37L1, PLPP6, SPATA6L, MIR101-2, RCL1, AADACL2, RHBDF2, SNHG29, LRRC75A, STARD10, MIR4692, ATG16L2, SLC1A1, ARHGEF26,
FAM74A1, PTPRJ, MXRA7, AADACP1, CLRN1, CLRN1-AS1, SFTPA2, PAX8-AS1, GYG1, RORA, BNIP3, PPP2R2D, PFN2, LOC646903, SRP68, RNF13, WWTR1, TM4SF4, FRMD8, CYTH1, ANKUB1, COMMD2, DHX36, C1QTNF12, UBE2J2,
P2RY1, GPR149, RAP2B, MED21, RNASE1, TM4SF1, OR6S1, HLTF, HLTF-AS1, HPS3, ARHGEF26-AS1, MAP3K11, TM4SF18, ZNF624, SACK1G, LINC01164, AADAC, SERP1, EIF2A, MED12L, LOC642426, MBNL1, ARHGAP11B, MME, SMARCA2,
CP, NEAT1, ZNRD2, ZNRD2-DT, FAM89B, PAX8, SLC25A44, SEMA4A, SUCNR1, DPYSL4, RNASE6, TM7SF3, EDDM3B, ANG, EDDM3A, KCNK7, EHBP1L1, PRPSAP2, PLD6, COPS3, SPATA31A1, NKX6-2, TSC22D2, SCARNA4, SLC5A10,
SNORA80E, KHDC4, INTS13, FGFR1OP2, LOC100507537, MANSC4, MRPS35, REP15, MIR612, FLCN, STK32C, RAB25, LAMTOR2, TAF1B, SLC33A1, MEX3A, RNASE9, RPPH1, PARP2, PWWP2B, LINC02870, RNASE12, RNASE11, SELENOT, JAKMIP3,
STX3, DLGAP5, LGALS3, FBXO34, RIT1, SYT11, RASD1, NT5M, CCDC6, LINC01553, MED9, KCNAB1-AS2, SHOX2, RSRC1, SSR3, MPRIP, KCNAB1-AS1, TNFRSF13B, RXFP4, RERE, TRIM59, SSR2, OTOL1, KCNAB1, EPHA3,
CT45A5, GMPS, UBQLN4, PLCH1, LRRC27, RNF115, CT45A3, ZNF511, TUBGCP2, ADAM8, VENTX, MIR202, KNDC1, UTF1, ADGRA1, LMNA, RNASE10, PNP, SNORD126, TTC5, CCNB1IP1, MIR4794, INPP5A, CYS1, KLF11,
SLC47A1, MAPK1IP1L, EPN2-AS1, EPN2-IT1, MFSD1, LXN, RARRES1, GFM1, VRK1, TIPARP-AS1, TIPARP, CFAP46, MLF1, LOC649330, HNRNPCL1, GON4L, MIR3919, IQCJ, SSPN, ARHGEF2, KPNA4, SCARNA7, ARL14, C3orf80, IFT80,
MIR15B, MIR16-2, SMC4, SPTSSB, B3GALNT1, PPM1L, LTBP3, PPFIBP1, CNIH1, GMFB, CDKN3, CGRRF1, CALY, FUOM, PRAP1, PIP4P1, APEX1, KLHL33, OSGEP, ZFYVE21, CACHD1, XRCC3, TEP1, MIR4308, RNF112,
SAMD4A, TMEM108, GCH1, PPP1R13B, B9D1, MIR1180, MFAP4, MAPK7, RNASE4, RRM2, GRHL1, LMTK1, ITPR2, C22orf42, PA2G4P4, LINC01168, LINC00886, SLC66A1LP, PTX3, TRMT61A, CKB, BAG5, IL12A, WDHD1, SOCS4,
FRG2B, ERBB4, RAB9B, PAPOLA, EPN2, SCYL1, KLC1, NMD3, ROR1, YWHAQ, MIR3944, ECHS1, PAOX, ANK3, EIF5AL1, MIR3973, SRGAP2B, SCHIP1, IQCJ-SCHIP1, KIF1B, MALAT1, COA8, CCNL1, LINC00881, LINC00880,
VEPH1, ZCCHC18, LOC286437, PLP1, GRAP, LDLRAD3, MISO1, MTVR2, DGKE, MIR3614, TRIM25, LEKR1, TMEM31, GLRA4, FAM199X, ESX1, RAB11FIP4, BMAL2, OMG, EVI2B, FJX1, TRIM44, UBE2U, COIL, C17orf67,
PRAMEF2, STK10, STK38L, EVI2A, RAPGEF3, NOG, ANKFN1, ZNF503-AS2, ZNF503, NSUN7, ZNF503-AS1, ZNF829, RACGAP1P1, DBX2, COMTD1, VDAC2, FLRT3, PLEKHA8P1, LINC01192, AKAP1, POLE2, RBM47, RNF126P1, SCPEP1, PAMR1,
SLC1A2, LRR1, RPS29, D21S2088E, HAO1, TMX4, TMEM106C, SLC25A53, NELL2, ZNF568, NDUFAF5, ZNF345, KRTAP19-2, KRTAP19-3, KRTAP19-1, KRTAP19-4, KRTAP19-5, KRTAP13-4, KRTAP13-3, KRTAP15-1, BTBD3, APBB2, PAXBP1-AS1, SPRN, EPCIP-AS1,
CFAP298, EPCIP, LINC01548, TCP10L, MIR155, LINC00515, MIR155HG, RPL36AL, MGAT2, DNAAF2, ATP5PF, JAM2, GABPA, GRIK1-AS1, ZNF420, COL2A1, ESF1, ANO6, PCTP, SEL1L2, KRTAP13-1, MIR4327, KRTAP13-2, KRTAP27-1, KRTAP23-1,
KRTAP26-1, KRTAP24-1, KRTAP25-1, LINC00307, CLDN8, TWF1, ZNF790-AS1, LINC00310, KRTAP20-4, KRTAP6-3, KRTAP20-1, KRTAP22-1, KRTAP22-2, KRTAP6-2, KRTAP6-1, KRTAP20-3, KRTAP19-7, KRTAP20-2, KRTAP21-3, KRTAP19-6, ZNF790, JAG1, KRTAP21-2, KRTAP21-1, KRTAP11-1,
OLIG2, LINC00317, LINC00320, JAK2, KRTAP8-1, DONSON, IRAK4, PUS7L, IL1RAPL2, KRTAP7-1

Low copy number (1663):
SPTBN4, GPR139, LOC390705, LTBP4, SHKBP1, LOC100505817, MIR4790, EDEM1, LINC00290, ARL8B, ATG10, CBLN2, SIRPB1, RTTN, MST1L, MMD2, SIGLEC14, TBC1D3B, ACACA, LSAMP, CUBN, MIR1468, KCNG2, WDR72, TUSC7
